Organism: Drosophila melanogaster
Source: FlyEnrichr library GO Biological Process GeneRIF
Set type: genes linked to the term through PubMed papers that mention both

Genes (12):
CycC, Cpsf100, FLASH, asun, Lsm10, Cpsf73, Sym, IntS14, 192347, Cdk8, snRNA:U7, 3346241

Gene set: snRNA 3'-end processing (GO:0034472)
